Organism: Homo sapiens
Source: DSigDB
Evidence: text mining of abstracts

Genes named with it (7):
- F3 (coagulation factor III, tissue factor): PMID 23530791, 21881032, 22130240, 22254265, 22392825, 22099212
- F9 (coagulation factor IX): PMID 22053189, 22659624, 20091813, 20384472, 21718867, 21097669
- MMEL1 (membrane metalloendopeptidase like 1): PMID 19907188, 21945819, 21945819, 22212466, 21057701, 23054462
- NLK (nemo like kinase): PMID 23350949, 24140664, 21665265, 20630461, 22235065, 21972401
- PF4V1 (platelet factor 4 variant 1): PMID 22784649, 21730833, 22914811, 22914811, 21316987, 23321376
- PLA2G15 (phospholipase A2 group XV): PMID 20615559, 24048204, 24070598, 23174634, 21658558, 20111983
- SERPINA5 (serpin family A member 5): PMID 20102912, 19962685, 23518872, 25054118, 21962994, 20615559

Compound: Bivalirudin
